mmu-miR-1950
Mus musculus, DIANA-TarBase v9

Targets supported by HITS-CLIP (4):
- Rnf139 (ring finger protein 139)
- Polq (polymerase (DNA directed), theta)
- Lif (leukemia inhibitory factor)
- Tnrc18 (trinucleotide repeat containing 18)
